PMC4404315 F3
Homo sapiens, Enrichr library PFOCR Pathways 2023

Study: PMC4404315
Set type: genes read from a pathway figure of a published paper
Resource: https://pfocr.wikipathways.org/

Genes (47):
IFNAR1 LEPR EPOR IL11RA1 CTF1 PIAS4 CLCF1 STAM IFNGR1 LIFR CNTF IFNGR2 PIAS1 STAT3 IL20RB STAT1 JAK1 STAT2 GM13305 IL20RA CRLF2 IL21R EP300 CSF3R JAK3
STAT4 IRF9 LIF TYK2 PIAS2 OSM CREBBP PIAS3 PTPN6 STAT5B OSMR IFNAR2 STAM2 IL11 STAT6 PIM1 IL11RA GHR SRC IL11RA2 JAK2 CISH
